Disease: Multiple malignancy
Species: Homo sapiens
Database: DisGeNET, all sources
UMLS: C0346429
Class: Neoplastic Process

Score below 0.1, mostly text-mined (163):
EGFR, PIN1, ALDH2, CAV1, CTNNB1, ERBB2, CD274, AKT1, BRAF, CDKN2A, FOXM1, IGF1, PIK3CA, PIK3CB, PIK3CD, PIK3CG, MAP2K7, TP53, NDRG1, BRD4, FOXQ1, NEAT1, MIR204, H3P10, AK4,
FASLG, ARCN1, BCL2, BDNF, BLM, BRCA1, CASP3, CD3D, CD44, CD47, CD151, CDK11B, CLGN, CSE1L, CTLA4, CTNND1, DAXX, E2F1, EGF, EGR1, EPHA2, ERG, EZH2, FEN1, MTOR,
GPC3, GNAS, NRG1, HMGCR, HNRNPK, HOXA1, HSF1, HSP90AA1, IFNG, KCNJ3, KPNA2, MCL1, MAP3K1, MET, MT2A, MYBL2, MYC, MYCN, MYO10, NEK2, NME1, NUCB2, SERPINB2, PDGFA, PSMD10,
PTPN11, RAB1A, RAC1, RAD51, RFC3, RING1, RPL5, SARS1, CCL2, MAP2K4, SOX10, SP1, STK11, AURKC, TCF4, TRBV20OR9-2, TERT, THBS1, TIMP3, TMPRSS2, TWIST1, TXN, VEGFA, WRN, XPO1,
NCOA3, CUL3, HAT1, PROM1, SYT7, PDLIM7, QKI, BCAR1, CLOCK, APOBEC3B, HDAC9, MED12, SRA1, SMC4, PSME3, YAP1, PRMT5, SLC12A7, TCFL5, LILRB1, USP20, WDR5, CHEK2, MMRN1, RPIA,
CDK19, PES1, KIF4A, FBXW2, NDUFA13, IP6K2, TDP2, XAF1, SARS2, LGR4, DDX24, PBOV1, GAS5, ADGRL4, FSD1, CLPTM1L, FSD1L, ANTXR1, FAM110B, DNER, APOBEC3D, OVAAL, APOBEC3H, MALAT1, MIR214,
MIR34A, MIR7-1, MIR7-2, MIR7-3, MIR338, SNORA21, MIR576, CDKN2B-AS1, HOTAIR, TMPO-AS1, TMX2-CTNND1, BLACAT1, ELF3-AS1
